horizontal nucleus of the diagonal band, transitional part
Mus musculus (genes given as human orthologs), Harmonizome dataset Allen Brain Atlas Adult Mouse Brain Tissue Gene Expression Profiles

Set type: tissue
Association: gene-tissue associations by differential expression of gene across tissues
Measurement: gene expression by in situ hybridization

High expression (489):
MESP1, NHEJ1, LHX6, GRK1, TRAT1, GBX1, HYAL2, TTLL4, OR52I2, AURKAIP1, MCHR1, HOXA10, KLHL10, TCERG1L, SIGIRR, ALOX12, COL9A2, CTNS, NDRG4, HMGB4, METTL1, FAM174C, JMJD8, FGD6, CIRBP,
PNMA2, TYMS, TERF1, VPS28, KLHL5, MPLKIP, OR6S1, VAV1, PLA2G3, RTL3, KRT15, TCF21, PHOSPHO2, TBC1D10C, NUFIP2, ADAMTS18, VCPKMT, RAB3B, CEBPE, RALB, ANGPTL7, CABYR, SVBP, TOX4, SIX3,
PIK3CG, LMOD3, DHFR, NLRC5, TEX22, ANKLE1, PFDN4, RNF213, F10, PCDH8, SLC26A3, KTI12, OR1I1, ITGAM, KDM4D, TEAD4, SYTL5, TAS2R1, NGFR, AQP7, IL17B, BAG4, NFKBID, TSLIG3B, PRG3,
LCN2, CYP24A1, HSCB, HSD3B1, VWA5A, SLC2A9, ACTRT2, KLHL29, PLAC1, IDH1, ITGAL, SPINK1, POLR2D, SGCZ, WNT16, C17orf58, ZNF267, RXRG, SCARA5, DCP1B, UBE2Z, TMEM190, WDCP, CHAD, TMEM127,
SGO2, MAP3K11, MOB3B, C12orf60, SLC67A2, RIPK3, ZSCAN20, HSD17B10, BBOX1, PGC, ORC5, ADAM28, TPCN2, TBXA2R, KRT14, SASS6, IZUMO1R, ZBP1, SPAG11B, C19orf53, ELFN1, CPLANE1, PIWIL2, CD53, WNT8A,
LRRC58, CARTPT, TBX2, TPO, OR6F1, CLN3, PAK1IP1, CTC1, FNDC11, DERL3, PWP1, TAC1, LENEP, TMEM161B, UPB1, PIGY, RPF2, REG1A, NAB1, USB1, GPR149, NDUFC2, LRRC38, GABRG3, TEDC1,
DCT, TGM6, GTSF1L, PLIN5, CDK5RAP3, CRIP1, ITK, SMC5, GAREM1, ACER3, HEATR1, ERCC8, DXO, FBLIM1, SMARCA4, KPRP, PCED1B, GORASP1, CCDC146, CD247, LIPI, ODF2L, TOR4A, SGCD, C1orf35,
APEX2, SHROOM1, SMC6, ZP2, SYCN, SRBD1, INSYN2A, SLC6A13, SLC35D4, GRXCR2, UQCRC1, PPP1R2, TXNRD2, TEX44, GNPDA2, MBIP, TIFA, PUS10, DERL2, MYPN, SLC30A10, NTRK1, GPR83, UBA1, SPAM1,
SLC22A12, C1orf53, SLC4A3, PDIA5, AADAT, GALNTL6, ARR3, COL6A1, PDE10A, TWSG1, TNFAIP2, IL31RA, PACRGL, RGS9, CASTOR1, KCNE4, SERPINA10, ANKRD2, IFIT1B, MUC13, MED10, LRRC63, TP53RK, ENO4, SLC6A18,
CNTROB, ACSM5, TBCB, YTHDF2, COL4A2, GRM7, CAV3, FABP12, SAP130, EFCAB11, WNT2, WFDC9, ATP11B, NRG4, TRIQK, SSBP4, MCM8, HSD3B7, CHRNB1, MAJIN, DUS4L, OSGIN1, C1QTNF3, MED7, GPRIN3,
PLBD1, NDFIP1, UCP1, LRRC40, ALKBH8, SNX25, ALCAM, ZNG1A, HAO2, NEU3, NIPAL4, CYP26A1, APLF, BCL2L10, MEST, BBC3, SARDH, ZNF839, DPAGT1, GLMP, CST5, GDPD4, ISG20, MN1, EIF6,
ARID3B, METTL21A, PABPC4, NUPR1, DMBT1, TMEM128, ELL3, CHD1L, FTCD, LECT2, MCCC2, SLC25A24, NAPRT, MAGT1, C20orf141, KIFC2, NUDT16, GREM1, MED28, NTN4, GCC1, PTGS1, ZCRB1, PHF5A, POU2F3,
OR6B1, MZT1, ARRDC2, PPT1, SERTAD4, DEPDC7, INSRR, IL33R, RAD51B, TMEM183A, KHK, UFSP1, RLBP1, GNRH1, DDO, WBP1, ARMCX3, LANCL3, GALNT4, POGLUT2, OR13D1, ISOC1, NT5DC1, TMEM79, TMOD1,
INO80C, POLD1, LOC646862, AARSD1, EFHD1, CNOT6L, SMTN, IL36B, ARPC1A, VANGL2, XRN2, KATNBL1, STK11, AADAC, HEATR6, CCDC182, MPO, ABRACL, PTRH2, NUDCD2, STOM, SYDE2, ARL6, SLC27A5, ELMO1,
ADCY5, P2RY10, SPACA7, EHMT1, MTMR9, TMEM186, RPL3L, PELI1, GYS1, OPTC, ZHX2, HTR4, GPR6, SEMA3C, PFDN1, GNB3, RAMP2, COLEC11, EXOC3, RALA, IKZF3, IRGC, SYNJ2BP, LRRC55, EBP,
MRGPRE, ADORA2A, C14orf180, ERLIN1, KLK3, SLC5A11, GAD1, RIC8B, SFXN2, PPCDC, CAPZA1, CCL1, CIMIP6, ERMAP, ATAT1, MTM1, BTF3L4, MAP2, DAAM1, SPATA19, CCDC18, SLC30A1, XXYLT1, PLA2G4B, ISX,
ERAP1, CD4, TMEM121, IGFBPL1, FAM32A, PTGS2, EPM2AIP1, CINP, BICDL2, ORMDL3, DCLRE1B, ANG, CXCL10, PIK3IP1, NR2C1, CCN4, MPP7, CRYZ, SLC32A1, TXNDC11, CDH8, KLHL7, SSBP2, BET1, IRF7,
SLAMF7, GPR88, HOXA7, MYL12B, FBP1, GNAL, PIERCE2, MPG, FLRT3, ZG16, LRRC8D, HNRNPL, PSMD14, MTARC1, LSM11, MAIP1, PROM2, PBX1, LIN54, ISYNA1, RPS6KA2, IGF2BP1, NR2E1, PLEK, APBA3,
RAD51AP1, DRD1, SAMSN1, ZEB1, STX17, EEIG1, HAUS4, PI4K2B, GRIN1, EFHC2, FERMT1, VKORC1, ADAM12, TAPBPL, HSPA2, VMA22, TJP3, S100PBP, MMP3, VSIG4, SLC16A10, CHRNA2, FASTKD5, CCDC122, THAP7,
STOX1, HES1, CYB561D1, MFAP2, MAGI3, INF2, HYAL1, PPP4C, C1QC, GALNTL5, EPHX3, NUFIP1, WDR12, RBM18

Low expression (664):
HDDC2 CWF19L2 COLGALT2 MYO7A IPMK RBFA GPATCH2 ZNF8 CFAP52 ADORA1 DAPK3 CDK5RAP2 MTERF1 LCN8 VPS13A PTPDC1 YEATS2 CEP72 MRPL41 AP1G2 POLR1C TNNT2 PPFIBP2 ZFX RBMX
ZSWIM8 NADK2 KRT8 TLL1 TSPAN12 DDX51 SKP2 HIPK4 PLXDC1 TPCN1 GTPBP3 TMEM8B SV2B PSMF1 SACK1E NELL1 ELOA SHISA4 ELOVL7 DAB2 MED12 TBX21 FAM107B FOXK2 NCK1
LCORL FBXO16 BBS1 FPR2 FAM13C NPNT SLC16A6 ZNF354C ABCA1 PRRX1 NRN1 TMEM263 CD164L2 CPD NSRP1 ZNF274 EME1 HMBOX1 CRIPT ANKLE2 KCTD18 TRMT10B EMC10 HSH2D KREMEN2
NUP210L PARD6A S100A1 TBP ZBTB26 ELP4 DHX37 SPIN4 LIG4 PGCKA1 INSR GGPS1 MYBL2 MRRF BDH2 UNC119B EPG5 CNTRL TAS2R31 RDM1 SHPRH SPG11 ZBTB39 DDHD2 AP1S3
GLT8D2 NPLOC4 MYF6 MBD1 KCNJ3 TEKT5 CRISP1 URB2 LIMK1 CFAP107 DDX59 SVIL CLASP1 COBLL1 RASAL2 ERI1 ATP2C1 SEC23A DSN1 PCLO TTLL7 PTPN14 CELSR2 EXTL1 PTPN7
SRP19 LRRIQ3 PSMB3 ST3GAL6 NOX3 TBC1D1 PRSS58 SPATA46 POGLUT1 SLC4A5 TRIM16 EIF4B ZCCHC2 ITGB6 METAP1 KIF20A RECQL4 ABLIM1 SSNA1 RIMS4 UBE2D2 CYB561A3 PARG TRAF3 CYP4A11
MRPS34 HTR2B ZFP2 TAS1R2 NUDT12 GLS2 GNB5 ARAP2 TTC19 BICDL1 TBC1D25 LIAT1 PREB ZNF266 ELL2 REL MRE11 SAMM50 APEX1 NUP214 LRRC61 ARMC3 TRIM36 ZBTB6 TAF3
NOTCH1 HOXC5 GAPDH TTLL11 ABCC1 UFD1 TOPBP1 HTRA2 INHBB MZB1 CTHRC1 ENC1 ACTR6 STYK1 ALOX5 CERS1 RPGRIP1L KLHDC7A POU4F1 FOXRED2 CLK3 DYNC2I1 HIGD1C SACK1G ZDHHC21
GLTPD2 ANKRD26 ITGA6 CFAP184 KCNQ2 FOXI2 PTPN3 ERICH6 F2RL3 ITSN2 RC3H1 TLE6 ORAI3 ATG3 TEX30 TRIOBP KRT18 HDAC9 OTUD7B NFYA KRT73 NEUROD4 IFT140 SCAMP1 GNA12
NECAB3 POLR2A POLR1B MED20 ZNF704 PSMD5 PDGFA HILPDA DDX20 FOXR2 UGGT1 KIF1C SSTR5 ANKS1A HOXD1 LDHC HDAC4 SLC30A3 CUL9 TOGARAM1 EFR3B SEPHS1 ACKR3 RARRES1 MAPKAPK3
KRT77 UPP1 EEF1AKMT1 CEP57 KICS2 HELB SYVN1 SPATA4 TNKS2 MON1A TCF19 BLNK TBL1XR1 ACOX2 SGMS2 INVS UBAC1 RPGRIP1 LCP2 FAM89A CSNK1D PINX1 LRBA ZDHHC24 BCDIN3D
GOLGA1 SRL TYK2 TMEM273 SLC11A1 ING2 NRN1L TNFRSF1A CLDN17 CCDC43 STARD10 SCFD2 OTOP3 ZNF260 CDH17 DRG2 FKRP SCRT2 DHX38 ELK1 ZNF235 CFAP299 ARL14EPL SRD5A2 PRDM2
CCDC87 TLCD3A PIRT IL9R LPIN3 CRAMP1 PYGO2 IDE G2E3 FGD3 ZMAT2 MTUS2 DTX3L EEF1D DARS1 PURG MPV17 STC2 ILRUN APAF1 ALLC CBL CISD3 NEUROD1 DDX18
NUP155 ALDH7A1 MAPK14 EIF2S3 ADAMTS7 UBXN2B PORCN STOML3 FYTTD1 HBEGF PSMC3 ACKR4 GIMAP6 RND3 ACER2 NFIC TBX22 FBLN5 COPS7B MCM2 C5orf52 APBB2 APOBEC2 ZBTB17 RLF
SCGN INTS6L UGT1A6 STK39 ACP3 EMC7 GSE1 TEDC2 MAK16 PLEKHM2 DYNLT2B NR2F1 ITPKB PATJ CCDC17 CXXC5 NMNAT1 LRRCC1 ZBTB4 BICD2 RGS6 FAM8A1 TYW5 GFER TDRD9
UNCX FBXO31 NINJ2 SLC16A12 RWDD1 OGFRL1 CDR2 C15orf40 MYLK3 KCNJ1 IL12B BRPF1 WFDC2 DCAF6 IGSF9B CCT8L2 PI4K2A NOL10 TNMD GRM4 RANBP3 NID1 TRIM50 WDFY1 ZKSCAN3
KIF3B GLIS3 PILRB PAPLN SLC2A6 SERINC2 FGFR1OP2 TM4SF1 IFNB1 TNNC1 DIXDC1 DUOX1 ICA1 DDX54 VWA5B1 DCPS COL20A1 E2F8 F5 INPP5D UVRAG TMEM151A MRGPRF CRTC1 CYB561
RGCC FBXO48 ARL8B YEATS4 UBE3C RNF217 ZFP37 PARP16 CCND3 RAP1GAP2 COQ3 TFAP2A AMZ1 TOMM22 SLC37A2 ZC3H7B STX8 KDM7A HEXA STRBP NPEPL1 KLHL26 GNAT1 GSKIP AIRIM
HERPUD2 GRM8 URB1 SCEL WDR89 CENATAC TMTC3 TGFBRAP1 TMEM216 TRADD MFAP4 NXT2 SCUBE2 GLRX3 EAF1 BCL9 ITGA7 ACOT9 PLA2G2E CCDC39 BST1 DENND6A GLRA4 SLC24A1 PRDM15
PLSCR5 GABBR2 RAD1 LYPLA2 SLC1A2 HDAC1 SLC10A6 TNFRSF19 VAX2 PLEKHO1 AOAH OSTN CIAO2A RALGAPA1 TELO2 ZFTA PCED1A FADS3 MRPL33 LGALS2 SLC60A1 WWC1 MAX FKTN GDPD5
GLS CAMTA2 PRCP PIGL SKIC2 CFAP43 PLPBP TMEM102 SYNRG PRR14L FBXL15 PGPEP1 LIMCH1 RGS18 SUDS3 TEX28 MTHFD2L C2CD3 SH3GL1 QTMAN RPP14 OSGEPL1 AP3M1 ADIPOR1 NAXE
CDA ZNF641 HS6ST1 PLA2G4D STK38L RPL37 SART1 MPDZ POLI SPRED2 PAXBP1 COQ6 TRPA1 SOWAHD HHIPL2 MTUS1 IRAG2 VGLL1 GDF7 AKAP13 NUMA1 RASL11A EXOC6B SPA17 PROKR1
APBA1 OPA3 LMNB1 FAM124A DPCD PDRG1 ZNF18 C2orf69 ORAI2 AOC2 THEM4 ASCC3 MAPKAPK2 ACACB SERPINA5 TREML2 FN3K PLAT KLHL18 FSAF1 RHOU HSF1 FSTL3 MICALL1 NCBP2
IQUB MED24 KIF6 HERC2 LOC728763 USP25 ETV2 COX20 SPRY3 SCO1 UPK3B GABPB1 PRR29 POLR3K DPY19L1 PRRT3 TNFRSF11A MRPL49 CPEB3 MFAP3L LUZP2 UCP3 MARCHF9 PCSK6 CIMAP2
ITGB1BP2 CACNA1S OLIG3 SFMBT1 SPDYA MRM1 TANGO6 KATNIP CASC3 GARRE1 FAM217B MYOG FYRD1 TXNDC15 EIF2B3 GOPC ZDHHC8 DDX21 PTPN21 NOL9 SGCG TMEM98 PTPN9 MIPOL1 SPATC1L
CCDC93 TUSC1 SPTA1 SRSF9 NFIX USPL1 FOXP3 ATG4B AGPS RPS6KA3 OSGIN2 FZD7 SARS2 C19orf67 FRMPD1 DOK4 RTN4R HADHA BZW2 SPIRE1 CYTH3 SH3GL2 AFAP1 TRMO GLI2
CNNM2 PI15 MDH1B ANKRD29 SATB2 RGP1 TMEM43 MLLT6 GATAD2B FBXO41 TCEAL5 BMS1 RILP MUCL3
